# P00055 Transcription regulation by bZIP transcription factor

Organism: Mus musculus
Source: miEAA, miRWalk Pathways mature

microRNAs (15):
- mmu-miR-132-3p
- mmu-miR-181a-5p
- mmu-miR-425-5p
- mmu-miR-362-5p
- mmu-miR-340-5p
- mmu-miR-15a-5p
- mmu-miR-26a-5p
- mmu-miR-223-3p
- mmu-mir-132
- mmu-miR-136-5p
- mmu-let-7b-5p
- mmu-miR-9-5p
- mmu-miR-134-5p
- mmu-miR-103-3p
- mmu-miR-17-5p
